# histone mRNA stem-loop binding complex

Organism: Bos taurus
Source: Gene Ontology annotations
Aspect: cellular component
Evidence codes: IEA electronic annotation

A protein-containing complex composed of a stem-loop binding protein (in most species SLBP) and its interacting partner (SLIP1 or MIF4GD in most species) that binds to the histone mRNA (hmRNA) 3-prime-stem-loop structure. Facilitates hmRNA translation initiation and may also be involved in its processing and nuclear export.

Genes annotated directly (1):
- MIF4GD (MIF4G domain containing): part of, IEA

Identifier: GO:0062073
Parent terms: is a protein-containing complex; part of cytoplasm
